Organism: Rattus norvegicus
Source: Gene Ontology annotations
Aspect: cellular component
Evidence codes: ISO sequence orthology

Genes annotated directly (2):
- Ebi3 (Epstein-Barr virus induced 3): part of, ISO
- Il12a (interleukin 12A): part of, ISO

GO term: interleukin-35 complex
A protein complex that is composed of an interleukin-12 alpha subunit (p35, product of the IL12A gene) and an EBI3 subunit and is secreted into the extracellular space.
Identifier: GO:0070745
Synonyms: IL-35 complex
Parent terms: is a extracellular protein-containing complex
